aortic arch 3
Danio rerio, Alliance of Genome Resources curated wild-type expression

Aortic arch that is part of pharyngeal arch 3. The paired aortic arch 3 arteries branch directly from the ventral aorta to the lateral dorsal aorta, and are retained as the branchial arteries providing circulation through the gills in the adult.

Identifier: ZFA:0005007
Synonyms: AA3
Parent terms: is a anatomical entity; is a aortic arch; part of pharyngeal arch 3
Aspect: zebrafish anatomy

Genes expressed here (6):
- cdh5 (cadherin 5): (Hatching:Pec-fin, RNA in situ) PMID:20364122
- col15a1b (collagen, type XV, alpha 1b): (Larval:Protruding-mouth, RNA in situ) PMID:21044700; (Hatching:Long-pec, RNA in situ) PMID:21044700
- mir126a (microRNA 126a): (Hatching:Pec-fin, RNA in situ) PMID:20364122
- nkx2-5 (NK2 homeobox 5): (Hatching:Pec-fin, immunohistochemistry) PMID:28256502
- stat4 (signal transducer and activator of transcription 4): (Hatching:Pec-fin, immunohistochemistry) PMID:28256502
- tie1 (tyrosine kinase with immunoglobulin-like and EGF-like domains 1): (Hatching:Pec-fin, RNA in situ) PMID:28256502
